Organism: Homo sapiens
Source: miEAA, NPInter mature

microRNAs (6):
- hsa-miR-296-3p
- hsa-miR-152-3p
- hsa-miR-142-3p
- hsa-miR-5590-3p
- hsa-miR-362-5p
- hsa-miR-500b-5p

microRNA set: NONHSAG035540
